GO term: hexosyltransferase activity
Species: Homo sapiens
Database: Gene Ontology annotations
Description: Catalysis of the transfer of a hexosyl group from one compound (donor) to another (acceptor).
Identifier: GO:0016758
Synonyms: transferase activity, transferring hexosyl groups
Parent terms: is a glycosyltransferase activity
Child terms with annotated genes: mannosyltransferase activity (25); 1,4-alpha-glucan branching enzyme activity (1); 4-alpha-glucanotransferase activity (1); oligosaccharyl transferase activity (5); 1,4-alpha-oligoglucan phosphorylase activity (5); acetylglucosaminyltransferase activity (44); acetylgalactosaminyltransferase activity (33); galactosyltransferase activity (25); fucosyltransferase activity (13); peptidoglycan glycosyltransferase activity (1); glucuronosyltransferase activity (34); glucosyltransferase activity (25); hyaluronan synthase activity (3)
Aspect: molecular function
Evidence codes: IDA direct assay; IEA electronic annotation

Genes annotated directly (1):
- LARGE1 (LARGE xylosyl- and glucuronyltransferase 1): enables, IDA PMID:32975514; IEA

Genes annotated directly: enables, IEA (31):
A3GALT2 A4GALT A4GNT ABO ALG13 ALG6 ALG8 B3GALNT1 B3GALNT2 B3GALT1 B3GALT2 B3GALT4 B3GALT5 B3GALT6 B3GALT9 B3GNT2 B3GNT3 B3GNT4 B3GNT5 B3GNT6 B3GNT7 B3GNT8 B3GNT9 B4GALNT1 B4GALNT2
GBGT1 GLT6D1 UGT2A1 UGT3A1 UGT3A2 UGT8

Further genes annotated to more specific terms (167):
AGL, ALG1, ALG10, ALG10B, ALG11, ALG12, ALG1L2, ALG2, ALG3, ALG5, ALG9, B3GAT1, B3GAT2, B3GAT3, B3GLCT, B4GALNT3, B4GALNT4, B4GALT1, B4GALT2, B4GALT3, B4GALT4, B4GALT5, B4GALT6, B4GALT7, B4GAT1,
C1GALT1, CHPF, CHPF2, CHSY1, CHSY3, COLGALT1, COLGALT2, CSGALNACT1, CSGALNACT2, DPM1, DPY19L1, DPY19L2, DPY19L2P2, DPY19L3, DPY19L4, EOGT, EPM2A, EXT1, EXT2, EXTL1, EXTL2, EXTL3, FUT1, FUT2, FUT3,
FUT4, FUT5, FUT6, FUT7, FUT8, FUT9, GALNT1, GALNT10, GALNT11, GALNT12, GALNT13, GALNT14, GALNT15, GALNT16, GALNT17, GALNT18, GALNT2, GALNT3, GALNT4, GALNT5, GALNT6, GALNT7, GALNT8, GALNT9, GALNTL6,
GBA1, GBA2, GBE1, GCNT1, GCNT2, GCNT3, GCNT4, GCNT7, GLT8D1, GLT8D2, GYG1, GYG2, GYS1, GYS2, HAS1, HAS2, HAS3, HEXA, HEXB, LALBA, LARGE2, LFNG, MFNG, MGAT1, MGAT2,
MGAT3, MGAT4A, MGAT4B, MGAT4C, MGAT4D, MGAT5, MGAT5B, MTAP, OGT, OSTC, PIGA, PIGB, PIGM, PIGP, PIGQ, PIGV, PIGY, PIGZ, PLOD3, POFUT1, POFUT2, POFUT3, POFUT4, POGLUT1, POGLUT2,
POGLUT3, POMGNT1, POMGNT2, POMT1, POMT2, PYGB, PYGL, PYGM, QTGAL, QTMAN, RFNG, RPN1, RPN2, STT3A, STT3B, TMEM260, TMTC1, TMTC2, TMTC3, TMTC4, TYMP, UGCG, UGGT1, UGGT2, UGT1A1,
UGT1A10, UGT1A3, UGT1A4, UGT1A5, UGT1A6, UGT1A7, UGT1A8, UGT1A9, UGT2A2, UGT2A3, UGT2B10, UGT2B11, UGT2B15, UGT2B17, UGT2B28, UGT2B4, UGT2B7
